Relations of Homo sapiens UAP1L1 in curated interaction databases, through Pathway Commons

UAP1L1 interacts with AFMID (BioGRID) [PMID 26344197]; KIF20A (BioGRID) [PMID 31586073]; OAT (BioGRID) [PMID 26344197]; PCBD1 (BioGRID) [PMID 26344197]; PRKN (BioGRID) [PMID 35256949, 35509820]; RAB11B (BioGRID) [PMID 26344197]; RPN2 (BioGRID) [PMID 36168628]; RSPH1 (IntAct) [PMID 35914814]; SDHB (BioGRID) [PMID 26344197]; TRIM67 (BioGRID) [PMID 36215168]; WDR1 (BioGRID) [PMID 26344197].